Gene list: superficial stratum of r5BL
Species: Mus musculus (genes given as human orthologs)
Database: Harmonizome dataset Allen Brain Atlas Adult Mouse Brain Tissue Gene Expression Profiles
Set type: tissue
Association: gene-tissue associations by differential expression of gene across tissues
Measurement: gene expression by in situ hybridization

High expression (858):
MLANA, C3orf38, PTCD2, NUDT7, SAMD11, ALKBH4, SURF6, GTF3C5, PRAP1, CDV3, SAMD3, HSD3B2, TPD52L3, KCTD15, MRPL12, OR11H6, NHLH1, SPMIP9, SEZ6L2, SPATA16, UGGT1, B3GNT7, SLAIN1, NSUN3, ZCWPW2,
MVK, SPSB2, HSPB2, SBNO2, TRMT5, HOXD9, QKI, INSC, MRPS35, HMOX1, GSDME, ITGA3, IL36A, COL14A1, FAM89B, SPACA7, PPL, SMURF1, ANO4, RND3, CTSB, UBR1, FKBP11, ATP5PO, LAMTOR4,
KLHL15, POPDC3, EI24, PAPPA, ASB13, SLC7A2, ICAM4, NRAP, EDF1, SYT15, SLC25A12, POMT1, NOL12, PAFAH1B1, DUS1L, CMTM3, MAP7, ARHGAP35, ARHGAP24, IRAK3, SNX8, SIGMAR1, ECSIT, EDN3, FES,
APOBEC2, NME6, ZNF605, BRIX1, MTRES1, NSUN2, PWWP3B, PRELID3B, OPA3, HMOX2, SPR, SARM1, SIAH3, PRMT3, DDIT4L, MFSD6L, HOXB9, SEC11C, RELB, XKR6, PROSER1, MTO1, DBP, CCDC22, THUMPD1,
TTN, RBM46, B3GALT4, BSG, GPT, CNOT6, OAS1, EID3, C8orf33, TMEM125, SIAE, SOWAHD, CDCP2, ERICH1, TMEM143, TATDN1, ARRDC5, BTBD1, SGCA, CC2D1B, ADAMTSL5, KGD4, NGDN, TLCD2, OCM,
GLRA4, IGF2BP3, RAB13, KATNIP, MIEN1, PGR, SLC9A8, SLC45A3, CD302, STK32A, CUEDC2, ITGA1, GHITM, PELI3, C1QL4, RWDD4, EVI2A, EIF6, GTF2F2, ENTPD7, UBQLN1, LGALS1, ZNF296, TRDN, PRKCI,
SLAMF7, TOPBP1, NRG4, HIP1, CALCB, BAZ2A, LUC7L, MOSPD1, KRT25, STAT1, AGMAT, EMILIN2, TREX1, VTA1, TICRR, RFK, BBLN, LYSMD1, SERINC3, FLT4, FLNC, PGLYRP2, CISD2, TFB1M, RETREG1,
JUN, GET3, PRUNE2, RAB3IL1, NUBP1, MRPS21, RALGAPA2, GABARAP, EXOSC3, LGSN, UBE2V1, ITGB4, TRAK1, SLC28A2, KRCC1, GSTM4, ADGRG2, ATG7, ENDOD1, CMAS, PLAAT3, TSC22D4, TMEM14C, ACSL6, DIAPH3,
NDUFB4, TYW1, LETMD1, ATP8B1, PEX6, TMEM38B, TAS2R60, DPAGT1, SART3, DNAJC15, OMA1, MOGS, ORC5, DDIAS, DNAJB14, PLET1, SMG9, VARS1, COL9A1, RAB7B, FLT3, OR1I1, GSTM1, CTDSPL, PDCD11,
DNAJC21, HLA-A, CCDC77, GSTM3, HABP4, ARHGEF18, ZNF503, LCOR, PFKFB2, NUDT4, ZNHIT1, STAMBPL1, SMIM8, TMIGD1, OLFML2B, CREB3L3, IKBKB, VWA8, PPP1R14A, DCP2, CMC2, TARS2, EIF2AK3, ALLC, S100B,
LRSAM1, MECOM, OR4C45, DFFA, NCOA2, ANKRD49, MZT2A, CASKIN2, KRT13, EXOSC2, ADGRG7, LSM3, ZFAND5, IL18RAP, SLC18A1, ZNF18, GLE1, NOP9, EML4, SCYL1, MAPRE1, KLHL24, PRSS37, INTS2, TMEM219,
GPR84, TXNDC9, BCL7B, STYXL1, PWWP2B, SLC18A3, WDR5B, GLIS1, MAPRE3, ASPNAT, UGCG, WDR18, ESPL1, ITPRIPL1, TEPSIN, EEFSEC, VCPKMT, CAPN2, CHCHD2, NCS1, PACS2, ATP1B3, GSDMD, DHDH, STK24,
ATP1A2, CFAP107, ASTE1, RWDD2B, UCKL1, VAC14, WNT8B, VPS37C, LIFR, CCL21, IARS2, ATOX1, GTF2B, VILL, SLC6A9, EYA3, BPIFB1, CCDC70, PFN3, MRFAP1, CLPB, GLUL, NTMT1, LBH, FBXO32,
NDUFV3, WDR46, HES6, BFAR, PACSIN2, FBXO31, PABPC4, ELOVL5, NUP210L, STK11IP, RNF13, TPGS1, NTF4, MT-ND3, MPND, XKR9, ZFP90, PFDN1, GPHB5, TMEM184B, FKBP3, SNX27, PCYT1B, REEP4, IL17RB,
NCK1, NAPRT, RSAD1, EFNA4, IL17RC, CYSLTR2, DDRGK1, FBRS, AKNA, UPK3BL1, RHOG, TNK1, SLC7A10, FARS2, PDGFB, WDR76, ARHGAP22, HDDC2, ZNF2, TNFRSF21, TAPBP, TGM1, FAM228B, IL22RA1, NMUR1,
CDKN2D, CA2, TAOK3, PDE6B, ZNF750, TMEM140, BHLHA9, NDUFAB1, PMP22, P2RY2, APBB1, MRPS18B, PPA1, TTC9C, TRIM42, MRPS22, LRAT, NDUFAF7, TUBA3E, AGAP1, ADAT2, HSD17B13, YTHDF2, WNT10B, PRMT2IP,
AVPI1, TNNI1, KRT7, TRIM68, MTAP, TRAF1, COQ7, TASP1, LCP1, EXO5, METAP1, ABHD11, RXRB, TSKS, TNFSF14, ENTPD6, PTGES3, TIMM50, EVA1A, STMN3, FBXO44, COX10, CASP14, SSRP1, STMN4,
CR2, CCDC116, SEC31A, ARAP3, ZNF48, RGS7, ETV6, ZNF511, AGPS, DHX34, RNASEH2A, SLBP, NCAPD2, ZZZ3, GCGR, BCO1, MAPK6, ADAMTSL3, ASPHD2, LSM4, HSPB8, SPDYA, NECTIN4, RARS1, COPE,
ANKH, MSANTD3, SSR2, PNPLA2, GSTA3, CNIH1, FANCE, COPS7A, HSCB, MNS1, ASB9, SMIM12, BORA, SLC51A, ISG15, PICALM, DLAT, BLTP3A, TIRAP, GOLIM4, TMEM207, CHCHD10, TM4SF4, DDI2, TMT1B,
SHROOM1, EPS15L1, EIF3B, PAIP2B, DNAJC24, PDGFD, ENKD1, MCM5, GCNT1, SLC38A1, ZDHHC19, LAMTOR1, ANKRD33, G0S2, TM7SF2, GALK1, LAP3, CCRL2, SMPD2, CELA1, TSFM, BCL6B, MGARP, RFTN2, IL33R,
NDUFS3, CCDC198, CYB5D1, CYP1B1, CHPF2, NDUFB8, HUNK, ARRDC3, METTL14, NDUFV2, ACTA2, PIK3C2B, UBE2F, MME, GPRC5B, MYC, GPN3, ZC2HC1A, FABP12, OMG, MANBAL, RCBTB2, GRIN3B, SYAP1, NAT1,
RGL2, SHH, DEPP1, FBXO2, LAMP5, RPA2, ADAM19, FCHSD2, CMTM4, NHERF2, ENOX2, TMEM234, DIS3, CCDC81, CADPS, MAP1A, EIF3A, PACRG, RTP1, MRPL39, PI4K2A, ADH7, N4BP2, GTSE1, ADPRH,
FOXD2, ELMOD1, EP400, SMAD7, MMP13, NXNL2, UFSP2, VAV1, TRIP4, RBM4B, GLTP, COXFA4, CMTM5, NSG1, GLI3, C19orf47, STIM1, NEK5, AXIN1, ITIH5, RGS19, FZD9, SACK1E, ADAM9, CEP41,
FASTKD1, SHQ1, CDKAL1, PPP4C, LSM2, TARS1, GPHN, CYP1A2, DCBLD1, NEFL, EIF2B4, BAX, SLC19A2, BCS1L, LPP, AP5Z1, CARHSP1, TCHHL1, INHBB, CCS, FAM199X, RETSAT, ACOXL, CCDC126, S100A16,
APOBEC3B, RUBCNL, NOL6, SOCS5, RASSF2, EFEMP2, CAV1, CNN1, ARMH3, CST9L, DAAM2, IRF9, BCKDK, NAB2, ECHS1, CRIPTO, MTRR, KPNA7, NFATC2, SHCBP1, RPS13, TMEM218, LIMK2, NDRG1, APLF,
POU2AF2, NDUFS6, FSIP2, UFC1, FRYL, TRIM2, ATF7IP2, NUTF2, ARHGAP23, PPHLN1, MYOF, MED31, STC1, TMPRSS5, LOC390937, BCAS3, COPS7B, SNX20, SLC9A1, LMO1, LAYN, MRS2, IFI44L, STEAP4, NUP42,
APLNR, HSD17B2, FBXL4, ATP5PF, SOX10, OAZ2, PIGZ, BAMBI, UNG, ACTR1A, MRPL51, PLBD1, CBX3, LCK, RARA, FGF1, CYP27A1, OSBPL6, KLF7, CYP2U1, THRSP, UGT1A3, OR52B4, MBP, ZSCAN22,
BFSP2, ENTPD3, RPL12, SMG8, SERPINB1, NFKBIE, CFAP298, ATP5MJ, TONSL, YBX2, UBR7, TK1, UBE2M, WSCD1, RCAN2, ZBTB18, RYK, RRP36, TUBB4A, THOC3, ALKBH6, CD48, RPS6KB1, TMPRSS3, MUC6,
MMP11, ASPDH, SLC11A2, TMUB1, PAFAH2, GOLT1A, USP33, PARP3, TBC1D2, FGF9, WDR31, HFE, PHOSPHO1, SLC7A5, HMBOX1, GPR37L1, CHD6, RPA3, MRPL58, ALDH1A2, DBX1, SCRT1, SVIP, BUD23, SLC20A1,
RANBP1, HTT, TMEM242, ARFGEF1, TMA16, NHP2, CYP24A1, EAF2, PDHB, ERCC5, HTRA1, TMEM53, FBP1, MS4A5, PCYT2, THOP1, FRMD4B, FIBP, IWS1, STK38L, DLL1, BLMH, RALB, MRPL16, SLC7A14,
EIF4E2, NUAK1, ATP2A2, ZNF24, GPAA1, PRDX1, MCRS1, CDK2AP1, CTXN2, UNC119, SLC7A6, TSLIG3C, SLC27A4, ZC3H11D, MMP3, ACSS2, SLC4A2, CCNE2, METAP1D, TTBK1, CLN3, BEX3, SLC1A7, ZFP91, SORT1,
ZC2HC1C, TRIM39, UAP1, SYPL1, MRPS5, ALG6, SLC16A10, ATG9A, IDNK, SMPX, PROC, ZMAT5, ZMPSTE24, PIGQ, WDR11, RARRES1, RBCK1, SERPIND1, TUBG2, TMCO4, RTN4, RABGEF1, PPIH, CREB3L1, PLLP,
MS4A6A, PPP1R3G, FA2H, INTS9, CD4, SH3BP1, LMBR1L, RHBDF2, JADE1, UBLCP1, MAPKAP1, ABHD14B, TRIB3, BSCL2, TRIM31, CLIC6, KCNA10, LYPLA1, SURF2, ERP27, ACBD3, UBE2Q2, TMEM150B, LAIR1, PLCE1,
ERBB2, CLEC4A, TNNI3K, APLP1, BEST2, SLC33A1, S100A14, RBM38, BMP6, LOC100130301, CSNK2B, YIF1B, BAIAP2L1, TAP1, GFI1B, TCIM, PHLDA1, SRPRA, HCN2, CENPQ, SI, TRIM16, ZYX, ZFAND2A, GYS1,
CYP51A1, QDPR, ARF5, PRRG4, C19orf53, IDH3G, TMED1, DHRS11

Low expression (722):
TNFAIP3, CTSG, CRX, KCTD14, PPP1R11, TVP23B, SLC25A38, IL1RAPL2, NHLRC2, GPR20, OR4D6, ZFP41, H2BW2, ERO1B, CTH, OR6A2, KLHL41, GIPR, CNEP1R1, SAFB, ETV5, ZMYM4, ZNF865, CSNK2A2, VRK1,
MMP24, IL5RA, EFNB1, SEPTIN12, UBA2, NPAS2, SLC52A2, HPDL, EDN1, C3orf18, PEX2, DLG3, TNC, PRSS57, LOC102288414, C1QB, WFDC1, SNX33, ALOX12, C6orf15, PCMTD2, MPPED2, SRSF9, ALAS2, PCDHGA5,
TMEM52, THEMIS, NR2C2, PCDHGA7, GARIN1B, C8orf76, UGT2A1, RAB33A, SOCS2, CLK4, BRD2, HOXA7, MYO15A, TENT5D, TMEM179B, GTPBP1, OSMR, DDX5, TAF6, QPCTL, SYT1, RNF215, NDST1, RAI14, SERGEF,
SYCP1, SDR16C5, NLGN3, BAHCC1, DLC1, PPP1R3B, CCDC138, LAMB1, NRM, ZNF697, PDCD4, RCVRN, SAP30BP, GCM2, PRKG1, STOX2, DESI2, EMX2, GANAB, ALOX15, NR3C2, ITGAE, PPT1, AJAP1, DDOST,
CLCN1, ARGLU1, FLVCR1, SPATA32, BBX, DPY19L3, GLDC, CTDSP2, EPHA3, C7, HYOU1, FAM229B, AXIN2, YIPF3, ARMC10, CHST11, ZFP36L1, ZSCAN26, R3HDM4, CLP1, SH2D7, CPSF7, RGS12, OSR2, ITGA11,
CASD1, SMARCC2, ARHGEF39, HYAL4, QSOX2, TRPC3, TMEM212, TNRC6C, SLC9A2, HDAC4, RILPL2, TJP1, H2AZ2, NWD1, PDE5A, KDM2A, SHMT2, ATF5, ANKRD34A, ZNF799, KMT5B, TOB1, SELPLG, SENP2, TTYH3,
TOLLIP, SLCO2A1, HENMT1, STAG3, JADE2, PDGFC, SNX15, MIXL1, FITM1, CNPY1, SLC6A19, LAMP3, NKTR, FXYD5, DRD1, DNM1, CCND2, MYO3A, GRIA1, NRARP, KRTAP15-1, FUCA1, OTOF, COLGALT1, SRI,
PRSS33, ZC3H6, DDX6, ZNF668, ZNF280B, SLC1A6, KCTD12, MDH1, SOX4, LCA5, C11orf65, SMURF2, ZER1, C11orf91, HECTD4, SRSF2, RPRM, SLC2A13, GJA5, STUM, RNF114, ITGAL, CFAP44, ARHGEF25, KREMEN1,
SPRED2, GNAI2, PNLIPRP2, OSBPL8, OR6B1, PTPN5, AGAP2, AK4, OPN1SW, THBS4, IP6K1, GLCE, API5, RGS8, RFLNB, GLMN, COQ9, TMEM217, SSNA1, GRIK1, NOP58, SAP130, ITCH, OVGP1, PBX2,
NEDD8, KLHL3, AKAP8L, AQP2, CTSF, USP34, CCK, SLC36A2, CTNNA2, LOC100129924, ATF7, GDPD2, SETDB1, LINGO2, ASIC3, ZNF226, XCL1, KPRP, TSSC4, SPMAP1, RBM15, DAXX, TRAF4, TIPARP, UBTF,
SLC15A1, RARG, LYPLAL1, PNMA2, CFP, RAI1, SIX5, SRSF6, SDC2, ZNF616, MTRF1L, HNRNPC, TXNL4B, SP3, TULP3, FRMPD2, CNTNAP3, MRPS24, ZMYM3, ZNF664, PISD, CRMP1, KCNF1, ANKK1, KCNK10,
TMA7, MTCH1, URM1, RNF38, SMPD3, INS, PCDHA7, CYYR1, JAG1, REV3L, PRRG3, ANKRD52, GRTP1, TLL1, CDC42EP4, ARSB, ZNF585A, KLHL42, PDXP, NKPD1, TUB, AP3D1, PDX1, KAT2A, TCFL5,
DDX3X, CLNK, CAMK1, RGN, IFNE, ZNF76, SLC60A1, PPP1R21, RAB12, PCDHGA8, PREX2, RYBP, GLIPR1L2, MARVELD1, RINT1, ASCC1, CATSPERG, DNAH12, APH1B, AP3M2, YWHAE, CCDC90B, GTF2A1, LONP1, SLC50A1,
LRRN2, EBF1, NTRK1, RPS27L, CMIP, SCP2D1, CHCHD4, CYTIP, SSMEM1, PWWP2A, CUZD1, GIGYF1, CCER1, RELN, C5orf34, UNC80, SBF2, KYNU, PSME2, LURAP1, CUL1, DDX19A, ANKS1B, RETREG2, QRFPR,
LMBRD2, ATP6V0A2, SERTAD4, CLIP2, LEPR, AHCTF1, COQ4, CCIN, SAMD7, CTDSP1, KCNG3, PPP3CA, HIVEP2, TRPV1, TNRC6B, ALG3, ARFGAP2, AMN1, TPRKB, ACVR1B, SUPT5H, DRAP1, CCNT1, MAN2B2, NOP2,
ADCY8, VPS33A, SRSF1, VPS13B, SPOUT1, NLN, MAP3K2, PMCH, SEC61A1, SPG21, CAMK2B, DCTN4, ZNF729, CTNND2, ARHGEF17, RIC1, HNRNPLL, LRRK2, NR2E1, ACOX1, IL5, SH2B1, SPATA24, GDF1, GRIP1,
CNOT3, ZMYM5, REST, STX5, FGF13, ZFYVE27, IL12RB1, METTL13, AQP3, IFTAP, PCDHGA4, CYBA, PKDREJ, PNISR, GTF2F1, STX11, DYRK2, EOMES, ACVR2B, OR5J2, GRB7, SIPA1L1, PCDHGA10, EXT2, GPR55,
SPAG16, KMT2C, FGF14, SMYD3, PUM2, ACTRT3, TRAPPC11, SLMAP, MDGA1, USP7, SPINK8, PCP4, PINX1, MED17, RXRG, ZNF12, BRDT, SPATA20, PRR14, GPR50, BUB3, FHIP1B, ASB11, STXBP5L, MYO1B,
LARGE1, IER3IP1, ADCYAP1, DDX25, MRO, ZNF846, DKC1, GABBR1, RDH10, C4orf17, USP29, EIF5A, KCNJ6, DMRTB1, SERP2, DBX2, RB1, COG3, FBXL14, SLC2A10, SAR1A, CXADR, ARL11, TMUB2, DXO,
SCIN, ARHGEF7, GCC1, CPXM2, WDR44, DZIP3, SEPTIN5, ERO1A, IL17F, TBC1D20, ESR2, ZNF512B, DNTT, ZKSCAN1, ARID5A, WSB2, USP10, ZIC1, MPP3, PRDM10, PLA2G4F, KDM6A, HNRNPL, CYP46A1, SLC7A1,
SSTR1, DUSP3, DLG2, PDSS1, ZNF25, SH3RF1, DCLRE1A, CPSF6, PPP1R1A, NXPE4, SMNDC1, ADAMTSL1, SEMA3G, SP4, ZC3H4, PGRMC1, MDM4, RPP25L, RBM10, CDK12, SCHIP1, PABPC4L, CDH11, CHAC1, SRCAP,
STAG1, NLGN1, GRIK5, MORF4L2, UCHL5, ZRANB1, SLC8A1, TMEM201, FBXL16, SET, ATP13A3, BRCC3, QRFP, DLG4, PDK1, RALGAPB, NEMP2, PATE2, CIMIP5, TRIM11, BTG4, DENND1A, POLR2K, PDPK1, FHIP2B,
POU5F2, SSB, PPP3CB, MYOD1, WIPF2, NCOA3, FER, SYT16, GAL3ST3, PGK2, GGNBP2, VPS36, SREK1, LDHA, ZNF597, RER1, MPDZ, ADARB2, LRTM2, SLC2A12, BTBD10, TSPAN5, ZBTB17, TLNRD1, PPP1R15B,
WDR13, RASAL1, DDX31, RHBDL1, NFYA, RTCB, OSBPL5, TCERG1, AIP, ZKSCAN5, ITGB6, PIBF1, SUCO, SLC27A1, GABPB2, SIK2, PTH1R, PCDHA11, MYOCD, CCT2, PIK3R5, FCSK, UBL3, HPCAL4, SHC2,
C11orf58, UTP14C, RASAL2, PPRC1, TEX44, UBXN2B, TIMP2, ADAM18, UQCC4, GDPD1, NLGN2, MCAT, CACNA2D1, KRT1, LRWD1, TTYH1, ZNF180, PLA2G1B, HIF3A, SRFBP1, NCAPG, SAMD8, NT5M, PTPN2, SWSAP1,
PRPF38B, SMC3, OR4N5, STARD7, COL25A1, PDZD11, SCN2A, PCDHA3, SLC71A2, FOXF2, C1orf185, EXOC3L4, DNAJB13, PPP1R1B, REM1, DOCK3, GPR160, CHCHD3, CD2AP, ZC3H11A, POSTN, PRG2, CLTRN, ANKRD60, DUOX1,
BSX, MARCHF6, SYNJ2BP, SPEF1, MCCC1, ZPLD1, LARS1, TSNAX, PAF1, INTS14, SYBU, SPHK2, C16orf96, SAP18, RPGR, NFATC2IP, ZBTB37, RTF1, S100A8, ST6GALNAC2, NT5C2, SDC3, TLK2, LUC7L2, MEA1,
KRT18, ANKRA2, PRRC2C, LRIT2, SUMO3, RD3, PHC1, TRPC7, UBE2Z, CEBPA, FXYD7, ZDHHC14, KEL, LARGE2, ZMIZ2, KMT2E, CD300A, OVCA2, ARMC12, ATP13A1, PRC1, SNCB, SULF1, GRIK3, CDH12,
TNFRSF18, BLOC1S2, CABIN1, ELF1, TMEM91, BCL10, CDIPT, CDC16, CHD8, VASH2, SERPINB8, ADNP, DCC, PIM1, NUP155, TMEM67, LAMA4, AS3MT, OXSR1, GPBP1, IFT38, GPA33
